Organism: Homo sapiens
Source: ChEA3, Enrichr query co-occurrence library
Content: the 300 genes that most often appear with the factor in gene lists submitted for enrichment analysis

Co-occurring genes (298):
NFKBIA TNFAIP3 STAT1 ICAM1 NFKB2 IRF1 MYC STAT3 NCOA3 FOS JUN EGR1 CDKN1A BHLHE40 CEBPB CD44 TRAF3 HIF1A BIRC3 PTGS2 RELA RELB ETS1 SMAD3 JUNB
CCL2 IL6 IL1B TNF REL NR3C1 SOD2 BCL3 PXDN ATF3 VIM NFKBIZ DUSP12 DDR2 JAK2 HOOK2 CCND1 CD83 PRNP IER3 KLF6 SGK1 LMNA THBS1 CFLAR
ETS2 CXCL8 MAP3K8 MCL1 FOSL2 CXCL10 AHR SOCS3 ZFP36L1 SQSTM1 RUNX1 VEGFA STAT5A AURKB PTPN1 POLR1G NFE2L2 TNIP1 CXCL2 LYN MYH9 IL6ST BCL2 TGFBR2 SEC14L2
GADD45B PIK3R1 NOTCH1 DUSP5 EGFR ZFP36 MAPK1 KLF4 ANXA2 SDC4 ACTB BCL6 RIPK2 PLAUR IRF8 CXCR4 NAMPT TRAF1 TP53 BTG1 B2M HSP90AA1 ANXA1 FASN AHNAK
DUSP6 EFNA2 TGFB1 PKN1 LITAF PPP1R15A CTNNB1 DDIT4 SRC TNFAIP2 CCL5 CAV1 PLAU JAK1 SMAD7 LRIG1 PDPK1 PRKCD CXCL1 CDK6 EPRS1 FOXO3 PDE4B PFKFB3 SERPINE1
PRDM1 EGR2 HHAT GBP2 LONP1 ITM2C BTG2 SERPINB8 PARP1 FOXO1 TRIB1 NFIL3 PTGER4 TXNIP GSK3B FN1 EZR FLNB HSPA8 ACTN1 XBP1P1 TLR2 ITGB1 VCL CSF1
ID2 NOTCH2 IFITM3 TCF7L2 HMOX1 CEBPD AKT1 STAT6 S100A10 TNFRSF1B NDRG1 IRAK2 ERRFI1 IFIH1 CCND2 IFNGR2 FOSL1 JUND TFRC PHLDA1 ZC3H12A MARCKS HSPA5 CLIC4 APP
TIMP1 HSP90AB1 HSPB1 IQGAP1 IRF7 YWHAZ RGS2 DLEC1 IGF1R FTH1 TNC GADD45A CD274 FLNA HIVEP2 EP300 BCL2L1 NFKBIE EHD1 CSTB SOCS1 DNPEP ARID5B ITGA5 SLC38A1
DPYSL2 MSN MAFF CD40 TGFBI IFIT2 MMP9 TGM2 ATF4 SP1 RB1 LIF RHOB PRKCSH IRS2 GCH1 FYN ABCA1 DNMT1 PRKCB IL1A LDHA IFIT3 C3 CREB1
IRF2 MT2A PSMB9 HBEGF TNFRSF1A CTDSP2 CASP8 HSPD1 GAPDH SLC2A1 RHOA PTEN MAPKAPK2 PPARG IL7R CNTN1 CSRNP1 RXRA PRKCA LGALS1 LGALS3 ISG20 STAT4 STAT2 NR4A1
NR4A2 EMP1 EDN1 CTSD PKM CTSB ANXA5 TOX4 TLR4 PITRM1 UBC MAPK14 MAPK3 FOXP1 TAGLN2 IFNGR1 SMAD4 ID3 ADM RARA NIBAN1 CTSC PSMB8 MAP2K3 MAP4K4
JAG1 NR4A3 BAZ1A ITGB2 GATD3 SLC7A5 EPAS1 PDGFB POLR1B RIGI ISG15 MAP3K1 VDR ACSL1 GRN CREBBP UGCG MYD88 RNASE1 NRP1 ESR1 MBNL1 LDLR

Transcription factor: NFKB1 (nuclear factor kappa B subunit 1)
